factor VII deficiency
Xenopus tropicalis, Alliance of Genome Resources disease annotations

A blood coagulation disease that is characterized by easy bleeding, has symptom epistaxis, bleeding of the gums, menorrhagia, and occasionally hemarthrosis, and has material basis in autosomal recessive inheritance of mutation in the F7 gene, which encodes coagulation factor VII, an important factor in the clotting cascade.

Identifier: DOID:2215
Synonyms: F7 deficiency; factor VII deficiencies; hypoproconvertinemia; stable deficiency
Parent terms: is a autosomal recessive disease; is a hemorrhagic disease; is a Inherited Blood Coagulation Disease; is a Coagulation Protein Disorders
Evidence codes: IEA electronic annotation

Associated genes (1):
- f7 (coagulation factor 7 (serum prothrombin conversion accelerator)): implicated via orthology, IEA based on F7 (Hsa)
